# long-chain-alcohol oxidase activity

Organism: Macaca mulatta
Source: Gene Ontology annotations
Aspect: molecular function
Evidence codes: IEA electronic annotation

Catalysis of the reaction: 2 long-chain alcohol + O2 = 2 long-chain aldehyde + 2 H2O.

Genes annotated directly (1):
- ALDH3A2 (aldehyde dehydrogenase 3 family member A2): enables, IEA

Identifier: GO:0046577
Synonyms: fatty alcohol oxidase activity; long-chain fatty alcohol oxidase activity
Parent terms: is a oxidoreductase activity, acting on the CH-OH group of donors, oxygen as acceptor
